# spontaneous mutation rate increased WBPhenotype:0000228

Organism: Caenorhabditis elegans
Source: WormEnrichr library Phenotypes WormBase 2018
Set type: genes associated with a phenotype

Genes (84):
- nol-9 (Polynucleotide 5'-hydroxyl-kinase nol-9)
- trpp-11 (Foie-gras_1 domain-containing protein;TRAPP II complex TRAPPC10 C-terminal domain-containing protein;Trafficking protein particle complex subunit 11 domain-containing protein)
- AC8.2 (pseudo)
- F59G1.10 (ncRNA)
- set-25 (Histone-lysine N-methyltransferase set-25)
- sir-2.2 (NAD-dependent protein deacylase sir-2.2)
- mrps-30 (Mitochondrial Ribosomal Protein, Small)
- ccnk-1 (Cyclin-like domain-containing protein)
- hda-11 (Histone deacetylase 11)
- rcq-5 (ATP-dependent DNA helicase)
- Y56A3A.30 (SP-RING-type domain-containing protein)
- Y56A3A.33 (Exonuclease domain-containing protein)
- cdk-11.1 (Cyclin-dependent kinase 11.1)
- Y71F9AL.2 (Protein kinase domain-containing protein)
- H14A12.3 (Protein rogdi homolog)
- rev-1 (DNA repair protein REV1)
- hda-1 (Histone deacetylase 1)
- hpr-17 (uncharacterized protein)
- hil-1 (Histone H1.X)
- Y39A3CL.3 (C4-dicarboxylate ABC transporter)
- cdc-14 (Tyrosine-protein phosphatase cdc-14)
- R03D7.2 (DNA2/NAM7 helicase-like C-terminal domain-containing protein)
- xpa-1 (XPA C-terminal domain-containing protein)
- hda-3 (Histone deacetylase)
- jmjd-5 (JmjC domain-containing protein 5;N-acetyltransferase domain-containing protein)
- AC8.1 (pseudo)
- ttc-39B (Tetratricopeptide repeat protein ttc-39B)
- apn-1 (Apurinic-apyrimidinic endonuclease)
- srx-69 (pseudo)
- cul-1 (Cullin-1)
- msh-6 (DNA mismatch repair protein)
- pms-2 (Mismatch repair endonuclease PMS2)
- T28D6.4 (Nephrocystin 3-like N-terminal domain-containing protein)
- che-3 (Cytoplasmic dynein 2 heavy chain 1)
- dog-1 (Helicase ATP-binding domain-containing protein)
- skr-15 (Skp1-related protein)
- R06F6.8 (Guanine nucleotide exchange factor subunit R06F6.8)
- Y39A3CL.4 (TLDc domain-containing protein)
- mlh-1 (DNA mismatch repair protein S5 domain-containing protein)
- smk-1 (Serine/threonine-protein phosphatase 4 regulatory subunit 3-like central domain-containing protein)
- set-9 (Histone-lysine N-methyltransferase set-9)
- F59G1.4 (LisH domain-containing protein;VQ domain-containing protein)
- swsn-7 (ARID domain-containing protein;SWI/SNF chromatin remodeling complex subunit swsn-7)
- cdc-5L (Cell division cycle 5-like protein)
- efl-3 (Transcription factor efl-3)
- gtbp-1 (Ras GTPase-activating protein-binding protein gtbp-1)
- rfc-3 (Replication factor C subunit 3)
- parp-1 (Poly)
- cul-6 (Cullin-6)
- F14F9.5 (uncharacterized protein)
- mrt-2 (Cell cycle checkpoint protein RAD1 homolog mrt-2)
- mmad-1 (Methylmalonic aciduria and homocystinuria type D homolog, mitochondrial)
- tut-1 (Cytoplasmic tRNA 2-thiolation protein 1)
- Y111B2A.1 (Protein kinase domain-containing protein)
- jhdm-1 (JmjC domain-containing histone demethylation protein 1)
- set-26 (Histone-lysine N-methyltransferase set-26)
- F19G12.2 (pseudo)
- dnj-15 (J domain-containing protein)
- rfc-1 (Replication factor C subunit 1)
- hus-1 (Checkpoint protein)
- sin-3 (Paired amphipathic helix protein sin-3)
- rpa-2 (Replication protein A C-terminal domain-containing protein)
- lgc-55 (Ligand-Gated ion Channel)
- set-8 (SET domain-containing protein)
- msh-2 (DNA mismatch repair proteins mutS family domain-containing protein)
- T05A12.4 (RING-type domain-containing protein)
- hda-2 (Putative histone deacetylase 2)
- ctf-18 (AAA+ ATPase domain-containing protein)
- dli-1 (Dynein light intermediate chain)
- lin-61 (Protein lin-61)
- his-71 (Histone H3.3 type 1)
- prmt-5 (Protein arginine N-methyltransferase 5)
- clk-2 (Telomere length regulation protein clk-2)
- dyf-2 (WD repeat-containing protein dyf-2)
- C30G7.5 (G-protein coupled receptors family 1 profile domain-containing protein)
- ung-1 (Uracil-DNA glycosylase)
- saeg-2 (Suppressor of activated egl-4 protein 2)
- dnj-25 (J domain-containing protein)
- cul-5 (Cullin-5)
- dcs-1 (5'-(N(7)-methyl 5'-triphosphoguanosine)-;m7GpppX diphosphatase)
- lin-4 (ncRNA)
- grld-1 (RRM domain-containing protein)
- srxa-6 (Serpentine Receptor, class T)
- tdc-1 (Tyrosine decarboxylase)
